SF3B1 (splicing factor 3b subunit 1)
Homo sapiens, ChIP-Atlas target genes

Method: ChIP-seq peaks within 5 kb of the transcription start site, averaged over public experiments; at most 1,000 genes are listed

Genes ranked by mean peak score (27):
- FRG2C (FSHD region gene 2 family member C)
- DUX4 (double homeobox 4)
- FRG2 (FSHD region gene 2)
- HBB (hemoglobin subunit beta)
- SNX16 (sorting nexin 16)
- KCNA6 (potassium voltage-gated channel subfamily A member 6)
- HNRNPA1 (heterogeneous nuclear ribonucleoprotein A1)
- CBX5 (chromobox 5)
- LRRC17 (leucine rich repeat containing 17)
- TEX19 (testis expressed 19)
- GTPBP6 (GTP binding protein 6)
- SPAAR (small regulatory polypeptide of amino acid response)
- MTRNR2L1 (MT-RNR2 like 1 (pseudogene))
- H4C8 (H4 clustered histone 8)
- OPRL1 (opioid related nociceptin receptor 1)
- LKAAEAR1 (LKAAEAR motif containing 1)
- USP7 (ubiquitin specific peptidase 7)
- COL23A1 (collagen type XXIII alpha 1 chain)
- ZNF230 (zinc finger protein 230)
- ECT2 (epithelial cell transforming 2)
- KNTC1 (kinetochore associated 1)
- JMJD1C (jumonji domain containing 1C)
- EEF1A1 (eukaryotic translation elongation factor 1 alpha 1)
- SIX5 (SIX homeobox 5)
- LDLR (low density lipoprotein receptor)
- SPOCK2 (SPARC (osteonectin), cwcv and kazal like domains proteoglycan 2)
- TJP2 (tight junction protein 2)
